# autosomal dominant Emery-Dreifuss muscular dystrophy 7

Organism: Rattus norvegicus
Source: Alliance of Genome Resources disease annotations
Evidence codes: IEA electronic annotation

An Emery-Dreifuss muscular dystrophy that has material basis in an autosomal dominant mutation of the TMEM43 gene on chromosome 3p25.1.

Associated genes (1):
- Tmem43 (transmembrane protein 43): implicated via orthology, IEA based on TMEM43 (Hsa)

Identifier: DOID:0070252
Synonyms: EDMD7; Emery-Dreifuss muscular dystrophy 7, AD
Parent terms: is a autosomal dominant disease; is a Emery-Dreifuss muscular dystrophy
